Organism: Homo sapiens
Source: Gene Ontology annotations
Aspect: cellular component
Evidence codes: IBA biological aspect of ancestor; IDA direct assay; IEA electronic annotation; IMP mutant phenotype; ISS sequence or structural similarity; TAS traceable author statement

Genes annotated directly (17):
- ARAP1 (ArfGAP with RhoGAP domain, ankyrin repeat and PH domain 1): located in, IDA PMID:18939958; IEA
- ATP13A2 (ATPase cation transporting 13A2): located in, IDA (part of neuron) PMID:24603074; IDA PMID:25392495; TAS PMID:25548531
- BACE1 (beta-secretase 1): located in, IDA PMID:24612608
- BST2 (bone marrow stromal cell antigen 2): part of, IMP PMID:22072966
- CD79A (CD79a molecule): located in, ISS; IEA
- CRHBP (corticotropin releasing hormone binding protein): located in, ISS
- CST7 (cystatin F): located in, IDA (part of monocyte-derived dendritic cell) PMID:22365146
- CTSL (cathepsin L): located in, IDA (part of monocyte-derived dendritic cell) PMID:22365146
- ECPAS (Ecm29 proteasome adaptor and scaffold): located in, IDA PMID:20682791; IEA
- HDAC6 (histone deacetylase 6): located in, TAS PMID:25548531
- LRAT (lecithin retinol acyltransferase): located in, ISS; IEA
- RAB11A (RAB11A, member RAS oncogene family): located in, IDA PMID:15634213
- SORL1 (sortilin related receptor 1): located in, IDA PMID:21385844; IEA
- STEAP3 (STEAP3 metalloreductase): located in, IDA PMID:15319436
- TPT1 (tumor protein, translationally-controlled 1): located in, IDA PMID:15319436
- TSG101 (tumor susceptibility 101): located in, TAS PMID:15611048
- ZP2 (zona pellucida glycoprotein 2): located in, ISS; IEA

Genes annotated directly: is active in, IBA (18):
CHMP1A, CHMP1B, CHMP2A, CHMP2B, CHMP3, CHMP4A, CHMP4B, CHMP4BP1, CHMP4C, CHMP5, CHMP6, CHMP7, MBL2, SFTPA1, SFTPA2, SFTPB, SFTPD, VTA1

Genes annotated directly: located in, IEA (12):
- GFRA1 (GDNF family receptor alpha 1)
- NEDD4L (NEDD4 like E3 ubiquitin protein ligase)
- SLC2A4 (solute carrier family 2 member 4)
- ACP3 (acid phosphatase 3)
- CD74 (CD74 molecule)
- LAMP1 (lysosome associated membrane protein 1)
- PRKAR1B (protein kinase cAMP-dependent type I regulatory subunit beta)
- SLC17A8 (solute carrier family 17 member 8)
- APOE (apolipoprotein E)
- PMEL (premelanosome protein)
- CD63 (CD63 molecule)
- PRKAR1A (protein kinase cAMP-dependent type I regulatory subunit alpha)

Further genes annotated to more specific terms (22):
- ABCA3 (ATP binding cassette subfamily A member 3)
- ABCB6 (ATP binding cassette subfamily B member 6 (LAN blood group))
- BLOC1S6 (biogenesis of lysosomal organelles complex 1 subunit 6)
- CD300LG (CD300 molecule like family member g)
- CTSH (cathepsin H)
- EGFR (epidermal growth factor receptor)
- GIMAP5 (GTPase, IMAP family member 5)
- HGS (hepatocyte growth factor-regulated tyrosine kinase substrate)
- LAPTM4B (lysosomal protein transmembrane 4 beta)
- LRRK2 (leucine rich repeat kinase 2)
- NAPSA (napsin A aspartic peptidase)
- NDFIP2 (Nedd4 family interacting protein 2)
- NSG1 (neuronal vesicle trafficking associated 1)
- NSG2 (neuronal vesicle trafficking associated 2)
- PGA3 (pepsinogen A3)
- PGA4 (pepsinogen A4)
- PGA5 (pepsinogen A5)
- RAB27A (RAB27A, member RAS oncogene family)
- RAB27B (RAB27B, member RAS oncogene family)
- SFTPC (surfactant protein C)
- SLC9A8 (solute carrier family 9 member A8)
- TMEM9 (transmembrane protein 9)

GO term: multivesicular body
A type of endosome in which regions of the limiting endosomal membrane invaginate to form internal vesicles; membrane proteins that enter the internal vesicles are sequestered from the cytoplasm.
Identifier: GO:0005771
Synonyms: multivesicular endosome; MVB; MVE
Parent terms: is a late endosome
Child terms with annotated genes: multivesicular body membrane (29); multivesicular body lumen (7); multivesicular body, internal vesicle (7)
